Organism: Arabidopsis thaliana
Source: Gene Ontology annotations
Aspect: biological process
Evidence codes: IDA direct assay

Genes annotated directly (1):
- HGPT (Hypoxanthine-guanine phosphoribosyltransferase): acts upstream of or within, IDA PMID:17635220

GO term: guanine metabolic process
The chemical reactions and pathways involving guanine, 2-amino-6-hydroxypurine, a purine that is one of the five main bases found in nucleic acids and a component of a number of phosphorylated guanosine derivatives whose metabolic or regulatory functions are important.
Identifier: GO:0046098
Synonyms: guanine metabolism
Parent terms: is a purine nucleobase metabolic process
Child terms with annotated genes: guanine biosynthetic process (1)
